viral entry into host cell (GO:0046718)
Homo sapiens, miEAA, GO Annotations indirect mature

microRNAs (374):
hsa-let-7a-5p, hsa-let-7b-5p, hsa-let-7c-5p, hsa-miR-1-3p, hsa-miR-101-3p, hsa-miR-106b-5p, hsa-miR-10a-5p, hsa-miR-10b-5p, hsa-miR-122-5p, hsa-miR-1233-5p, hsa-miR-1237-5p, hsa-miR-124-3p, hsa-miR-1247-3p, hsa-miR-1252-3p, hsa-miR-1252-5p, hsa-miR-1260b, hsa-miR-1265, hsa-miR-1268a, hsa-miR-1268b, hsa-miR-127-3p, hsa-miR-127-5p, hsa-miR-1273h-5p, hsa-miR-128-3p, hsa-miR-1285-5p, hsa-miR-1289,
hsa-miR-1297, hsa-miR-1301-3p, hsa-miR-1304-3p, hsa-miR-130a-5p, hsa-miR-130b-5p, hsa-miR-1324, hsa-miR-1343-5p, hsa-miR-142-3p, hsa-miR-1468-3p, hsa-miR-148a-3p, hsa-miR-149-3p, hsa-miR-152-3p, hsa-miR-153-5p, hsa-miR-155-5p, hsa-miR-15b-5p, hsa-miR-16-5p, hsa-miR-17-3p, hsa-miR-17-5p, hsa-miR-181a-5p, hsa-miR-181b-5p, hsa-miR-181c-5p, hsa-miR-181d-5p, hsa-miR-1827, hsa-miR-185-3p, hsa-miR-186-5p,
hsa-miR-190a-3p, hsa-miR-1910-3p, hsa-miR-192-5p, hsa-miR-193b-3p, hsa-miR-194-3p, hsa-miR-195-5p, hsa-miR-196a-5p, hsa-miR-199a-5p, hsa-miR-19a-3p, hsa-miR-19b-3p, hsa-miR-200a-5p, hsa-miR-200b-5p, hsa-miR-204-5p, hsa-miR-206, hsa-miR-20a-5p, hsa-miR-20b-3p, hsa-miR-20b-5p, hsa-miR-21-5p, hsa-miR-211-3p, hsa-miR-2114-3p, hsa-miR-2115-3p, hsa-miR-214-5p, hsa-miR-215-5p, hsa-miR-216a-3p, hsa-miR-218-5p,
hsa-miR-219b-3p, hsa-miR-23a-3p, hsa-miR-23b-3p, hsa-miR-23c, hsa-miR-24-3p, hsa-miR-2467-3p, hsa-miR-2467-5p, hsa-miR-26a-5p, hsa-miR-26b-5p, hsa-miR-27a-3p, hsa-miR-27b-3p, hsa-miR-302a-5p, hsa-miR-302b-5p, hsa-miR-302c-5p, hsa-miR-302d-5p, hsa-miR-302f, hsa-miR-30a-5p, hsa-miR-30b-3p, hsa-miR-30c-1-3p, hsa-miR-30c-2-3p, hsa-miR-30c-5p, hsa-miR-3122, hsa-miR-3125, hsa-miR-3137, hsa-miR-3143,
hsa-miR-3150a-3p, hsa-miR-3152-3p, hsa-miR-3153, hsa-miR-3163, hsa-miR-3175, hsa-miR-3184-3p, hsa-miR-3184-5p, hsa-miR-3188, hsa-miR-3198, hsa-miR-32-5p, hsa-miR-320a-3p, hsa-miR-324-3p, hsa-miR-328-5p, hsa-miR-335-3p, hsa-miR-335-5p, hsa-miR-338-3p, hsa-miR-338-5p, hsa-miR-339-5p, hsa-miR-33a-5p, hsa-miR-340-5p, hsa-miR-34a-5p, hsa-miR-34b-3p, hsa-miR-34c-5p, hsa-miR-3612, hsa-miR-3613-3p,
hsa-miR-3614-5p, hsa-miR-3662, hsa-miR-3667-5p, hsa-miR-3670, hsa-miR-3681-3p, hsa-miR-3689a-3p, hsa-miR-3689b-3p, hsa-miR-3689c, hsa-miR-369-3p, hsa-miR-3691-3p, hsa-miR-374a-5p, hsa-miR-374b-5p, hsa-miR-375-3p, hsa-miR-377-5p, hsa-miR-383-3p, hsa-miR-3912-3p, hsa-miR-3913-5p, hsa-miR-3916, hsa-miR-3929, hsa-miR-3937, hsa-miR-3975, hsa-miR-410-3p, hsa-miR-412-3p, hsa-miR-423-5p, hsa-miR-4252,
hsa-miR-4257, hsa-miR-4262, hsa-miR-4269, hsa-miR-4270, hsa-miR-4284, hsa-miR-4294, hsa-miR-4309, hsa-miR-4311, hsa-miR-4316, hsa-miR-4421, hsa-miR-4428, hsa-miR-4441, hsa-miR-4443, hsa-miR-4465, hsa-miR-4478, hsa-miR-4488, hsa-miR-4492, hsa-miR-4493, hsa-miR-4498, hsa-miR-449a, hsa-miR-449b-3p, hsa-miR-449b-5p, hsa-miR-4505, hsa-miR-450a-1-3p, hsa-miR-4514,
hsa-miR-451b, hsa-miR-4524b-3p, hsa-miR-455-3p, hsa-miR-4636, hsa-miR-4639-3p, hsa-miR-4649-3p, hsa-miR-4659a-5p, hsa-miR-4659b-5p, hsa-miR-4667-5p, hsa-miR-4668-3p, hsa-miR-4668-5p, hsa-miR-4672, hsa-miR-4676-5p, hsa-miR-4684-5p, hsa-miR-4690-3p, hsa-miR-4691-3p, hsa-miR-4692, hsa-miR-4696, hsa-miR-4697-5p, hsa-miR-4698, hsa-miR-4700-5p, hsa-miR-4706, hsa-miR-4709-5p, hsa-miR-4711-5p, hsa-miR-4720-3p,
hsa-miR-4722-5p, hsa-miR-4728-5p, hsa-miR-4731-5p, hsa-miR-4732-5p, hsa-miR-4742-5p, hsa-miR-4749-5p, hsa-miR-4753-3p, hsa-miR-4762-5p, hsa-miR-4768-3p, hsa-miR-4768-5p, hsa-miR-4789-5p, hsa-miR-4793-3p, hsa-miR-4795-5p, hsa-miR-4796-5p, hsa-miR-4804-3p, hsa-miR-484, hsa-miR-485-5p, hsa-miR-486-3p, hsa-miR-495-5p, hsa-miR-5001-3p, hsa-miR-5001-5p, hsa-miR-5008-5p, hsa-miR-500b-3p, hsa-miR-5047, hsa-miR-508-5p,
hsa-miR-516b-5p, hsa-miR-5190, hsa-miR-519d-3p, hsa-miR-541-5p, hsa-miR-543, hsa-miR-548aa, hsa-miR-548ac, hsa-miR-548ae-3p, hsa-miR-548ah-3p, hsa-miR-548aj-3p, hsa-miR-548aj-5p, hsa-miR-548am-3p, hsa-miR-548ap-3p, hsa-miR-548aq-3p, hsa-miR-548av-3p, hsa-miR-548aw, hsa-miR-548bb-3p, hsa-miR-548c-3p, hsa-miR-548d-3p, hsa-miR-548f-5p, hsa-miR-548g-3p, hsa-miR-548g-5p, hsa-miR-548h-3p, hsa-miR-548j-3p, hsa-miR-548t-3p,
hsa-miR-548x-3p, hsa-miR-548x-5p, hsa-miR-548z, hsa-miR-552-3p, hsa-miR-552-5p, hsa-miR-556-5p, hsa-miR-5685, hsa-miR-5692b, hsa-miR-5692c, hsa-miR-5693, hsa-miR-5699-3p, hsa-miR-5699-5p, hsa-miR-570-3p, hsa-miR-5702, hsa-miR-575, hsa-miR-5787, hsa-miR-582-5p, hsa-miR-584-5p, hsa-miR-590-3p, hsa-miR-593-3p, hsa-miR-593-5p, hsa-miR-596, hsa-miR-600, hsa-miR-605-3p, hsa-miR-6085,
hsa-miR-6086, hsa-miR-6089, hsa-miR-6126, hsa-miR-615-3p, hsa-miR-637, hsa-miR-642a-3p, hsa-miR-642b-3p, hsa-miR-6499-3p, hsa-miR-650, hsa-miR-6500-3p, hsa-miR-6501-3p, hsa-miR-6504-3p, hsa-miR-6511a-5p, hsa-miR-6512-3p, hsa-miR-6513-5p, hsa-miR-661, hsa-miR-665, hsa-miR-6715b-5p, hsa-miR-6720-5p, hsa-miR-6728-3p, hsa-miR-6732-3p, hsa-miR-6733-3p, hsa-miR-6733-5p, hsa-miR-6739-5p, hsa-miR-6746-5p,
hsa-miR-6754-5p, hsa-miR-6763-5p, hsa-miR-6768-5p, hsa-miR-6771-3p, hsa-miR-6771-5p, hsa-miR-6776-5p, hsa-miR-6777-5p, hsa-miR-6778-5p, hsa-miR-6779-5p, hsa-miR-6780a-5p, hsa-miR-6785-5p, hsa-miR-6788-5p, hsa-miR-6794-3p, hsa-miR-6795-5p, hsa-miR-6796-3p, hsa-miR-6799-5p, hsa-miR-6808-5p, hsa-miR-6809-3p, hsa-miR-6813-5p, hsa-miR-6817-3p, hsa-miR-6818-3p, hsa-miR-6823-3p, hsa-miR-6825-5p, hsa-miR-6832-5p, hsa-miR-6833-3p,
hsa-miR-6844, hsa-miR-6847-5p, hsa-miR-6849-3p, hsa-miR-6853-5p, hsa-miR-6858-5p, hsa-miR-6859-5p, hsa-miR-6864-5p, hsa-miR-6873-3p, hsa-miR-6883-5p, hsa-miR-6884-5p, hsa-miR-6885-5p, hsa-miR-6887-5p, hsa-miR-6889-5p, hsa-miR-6893-5p, hsa-miR-6895-3p, hsa-miR-7-5p, hsa-miR-7106-5p, hsa-miR-7108-3p, hsa-miR-7109-5p, hsa-miR-7110-3p, hsa-miR-7152-5p, hsa-miR-7156-3p, hsa-miR-7160-5p, hsa-miR-744-5p, hsa-miR-762,
hsa-miR-765, hsa-miR-766-3p, hsa-miR-767-5p, hsa-miR-769-3p, hsa-miR-769-5p, hsa-miR-7703, hsa-miR-7847-3p, hsa-miR-7849-3p, hsa-miR-7977, hsa-miR-8068, hsa-miR-8070, hsa-miR-8080, hsa-miR-8089, hsa-miR-874-5p, hsa-miR-877-5p, hsa-miR-887-5p, hsa-miR-9-5p, hsa-miR-92a-3p, hsa-miR-92b-3p, hsa-miR-93-5p, hsa-miR-939-5p, hsa-miR-940, hsa-miR-9500, hsa-miR-98-5p
